Organism: Drosophila melanogaster
Source: Gene Ontology annotations
Aspect: biological process
Evidence codes: IMP mutant phenotype

Genes annotated directly (3):
- Ppt1 (Palmitoyl-protein thioesterase 1): involved in, IMP PMID:21203506
- LRP1 (LDL receptor protein 1): involved in, IMP PMID:31955847
- lola (longitudinals lacking): involved in, IMP PMID:29212035

Further genes annotated to more specific terms (17):
AMPKalpha, dsh, NetA, pk, S6k, Rac1, Elp3, NetB, mmy, raptor, fz, mTor, stan, Rheb, Vang, Wnt5, Shc

GO term: regulation of axon guidance
Any process that modulates the frequency, rate or extent of axon guidance.
Identifier: GO:1902667
Synonyms: regulation of axon pathfinding
Parent terms: is a regulation of neuron projection development; is a regulation of chemotaxis
Regulates: regulates axon guidance
Child terms with annotated genes: positive regulation of axon guidance (13); regulation of dorsal/ventral axon guidance (1); regulation of photoreceptor cell axon guidance (3)
